Organism: Homo sapiens
Source: DrugCentral

Targets (4):
- HTR5A (5-hydroxytryptamine receptor 5A): pKi 6.921; gpcr
- HRH4 (histamine receptor H4): gpcr
- HRH1 (histamine receptor H1): antagonist; mechanism of action; pKi 7.119; gpcr
- CHRM1 (cholinergic receptor muscarinic 1): pKi 6.745; gpcr

Compound: mebhydrolin
